Relations of Homo sapiens PPP1R8 in MSigDB transcription factor motif sets, through Pathway Commons

PPP1R8 has its expression controlled by CEBPG; E2F1; JUN; MAZ; RB1; TFDP1; ZIC3.